# myasthenia gravis

Organism: Mus musculus
Source: Alliance of Genome Resources disease annotations
Evidence codes: IEA electronic annotation

An autoimmune disease of the nervous system that has material basis in antibodies to acetylcholine receptors at the neuromuscular junction, has symptom ptosis, has symptom diplopia, has symptom dysphagia, has symptom dysarthria, has symptom muscle weakness and has symptom shortness of breath.

Associated genes (28):
- Ache (acetylcholinesterase): implicated via orthology, IEA based on ACHE (Hsa)
- Adrb2 (adrenergic receptor, beta 2): implicated via orthology, IEA based on ADRB2 (Hsa)
- Arpc5 (actin related protein 2/3 complex, subunit 5): marker via orthology, IEA based on Arpc5 (Rno)
- C2 (complement C2): implicated via orthology, IEA based on Cfb (Rno)
- C3 (complement component 3): marker via orthology, IEA based on C3 (Rno)
- C6 (complement component 6): implicated via orthology, IEA based on C6 (Rno)
- Cd40lg (CD40 ligand): implicated via orthology, IEA based on Cd40lg (Rno)
- Chrm1 (cholinergic receptor, muscarinic 1, CNS): implicated via orthology, IEA based on CHRM1 (Hsa)
- Chrna1 (cholinergic receptor nicotinic alpha 1 subunit): implicated via orthology, IEA based on CHRNA1 (Hsa)
- Ctsl (cathepsin L): marker via orthology, IEA based on Ctsl (Rno)
- Cxcl10 (C-X-C motif chemokine ligand 10): marker via orthology, IEA based on CXCL10 (Hsa), Cxcl10 (Rno) | implicated via orthology, IEA based on Cxcl10 (Rno)
- Cxcl9 (C-X-C motif chemokine ligand 9): marker via orthology, IEA based on Cxcl9 (Rno)
- Cxcr3 (C-X-C motif chemokine receptor 3): implicated via orthology, IEA based on Cxcr3 (Rno) | marker via orthology, IEA based on CXCR3 (Hsa), Cxcr3 (Rno)
- Esr2 (estrogen receptor 2 (beta)): marker via orthology, IEA based on ESR2 (Hsa)
- Fas (Fas cell surface death receptor): marker via orthology, IEA based on FAS (Hsa)
- H2-Aa (histocompatibility 2, class II antigen A, alpha): implicated via orthology, IEA based on HLA-DQA1 (Hsa)
- H2-Ab1 (histocompatibility 2, class II antigen A, beta 1): implicated via orthology, IEA based on HLA-DQB1 (Hsa)
- H2-Eb1 (histocompatibility 2, class II antigen E beta): implicated via orthology, IEA based on HLA-DRB1 (Hsa)
- H2-Eb2 (histocompatibility 2, class II antigen E beta2): implicated via orthology, IEA based on HLA-DRB1 (Hsa)
- Il15 (interleukin 15): marker via orthology, IEA based on Il15 (Rno)
- Il23r (interleukin 23 receptor): marker via orthology, IEA based on Il23r (Rno)
- Il2ra (interleukin 2 receptor, alpha chain): implicated via orthology, IEA based on Il2ra (Rno)
- Il2rb (interleukin 2 receptor, beta chain): implicated via orthology, IEA based on IL2RB (Hsa)
- Il4ra (interleukin 4 receptor, alpha): marker via orthology, IEA based on Il4r (Rno)
- Musk (muscle, skeletal, receptor tyrosine kinase): implicated via orthology, IEA based on Musk (Rno) | marker via orthology, IEA based on MUSK (Hsa)
- Myog (myogenin): marker via orthology, IEA based on Myog (Rno)
- Ptpn22 (protein tyrosine phosphatase, non-receptor type 22 (lymphoid)): implicated via orthology, IEA based on PTPN22 (Hsa)
- Rapsn (receptor-associated protein of the synapse): marker via orthology, IEA based on Rapsn (Rno)

Further genes annotated to more specific terms (1):
Chat

Identifier: DOID:437
Synonyms: generalized myasthenia gravis
Parent terms: is a autoimmune disease of musculoskeletal system; is a autoimmune disease of peripheral nervous system; is a neuromuscular junction disease
Child terms with annotated genes: congenital myasthenic syndrome 6 (1)
